Schaaf-Yang syndrome
Mus musculus, Alliance of Genome Resources disease annotations

A syndrome characterized by delayed psychomotor development, impaired intellectual development, hypotonia, and behavioral abnormalities that has material basis in heterozygous mutation in the maternally imprinted gene MAGEL2 on chromosome 15q11.2.

Identifier: DOID:0111715
Synonyms: Chitayat-Hall syndrome; distal arthrogryposis with hypopituitarism, mental retardation, and facial anomalies; MAGEL2-related condition; MAGEL2-related Prader-Willi-like syndrome; MAGEL2-related PWLS; Prader-Willi-like syndrome
Parent terms: is a distal arthrogryposis; is a intellectual disability; is a Prader-Willi syndrome; is a Craniofacial Abnormalities; is a hypopituitarism
Evidence codes: IEA electronic annotation

Associated genes (2):
- Cyfip1 (cytoplasmic FMR1 interacting protein 1): marker via orthology, IEA based on CYFIP1 (Hsa)
- Magel2 (MAGE family member L2): implicated via orthology, IEA based on MAGEL2 (Hsa)
